hsa-miR-34c-3p
Homo sapiens, Harmonizome dataset TargetScan Predicted Conserved microRNA Targets

Link: http://www.targetscan.org/cgi-bin/targetscan/vert_70/targetscan.cgi?mirg=hsa-miR-34c-3p
Set type: microRNA
Association: target gene-microRNA associations predicted using conserved miRNA seed sequences
Measurement: association by computational motif search

Genes (169):
KIF3A, RANBP9, SLC2A13, USP10, NCKAP1, U2AF1, CD79A, ZNF189, SMIM43, TBC1D32, MOB1A, MAP3K2, SMIM10, MAGI3, HYCC1, THAP11, FLT3, SLITRK3, DCC, RHOBTB1, CALB1, DHX9, TLCD4, MAP2, GPATCH8,
CYRIB, MYT1L, RPRD1A, MIER3, SLC12A5, HHAT, GAREM1, LINC03042, AMER1, MRAS, SERPINF2, FBXO25, TNKS, HACD3, USP13, ATM, ZDHHC21, FOXP1, SETD6, NPTN, MTUS1, UBE2K, LEMD3, SFRP4, FAM81A,
KANSL1, PRKAR2B, PURB, NRIP1, DPP8, LAMP5, EIF4E, IVNS1ABP, GRB2, ARHGEF9, AEBP2, EED, SON, CHD2, RLIM, CDK17, GLS, SATB2, PPP1R1A, RNF180, ADARB2, FAM120A, CASK, SCRIB, RANBP10,
GABRB3, PPP6R3, RAP1B, GPRASP3, DNAJC21, CALD1, FOXN3, FKBP1A, FAM8A1, HSDL1, DAOA, DCP1A, CLK4, ACBD7, IKZF1, KCNJ14, MMP24, ARK2N, PCDH17, PTPRJ, MARCKSL1, RREB1, RSRC2, KCNMA1, FHIP2A,
ZC3H12B, MARK1, GMFB, RUNX1T1, C1QTNF7, PDGFB, EZR, DCBLD2, USP1, CDC27, EMX1, FAABTP, GAPVD1, HNRNPA2B1, FOXO3, SIKE1, CHD9, BBS7, RCOR3, ZIC1, GPM6B, DGKB, MBNL2, AMMECR1, SMCP,
KDM5B, ELAVL2, SSH2, REEP3, ZNF664, AKAP6, ZC3H6, DSC2, ANKRD50, WASF2, PRICKLE1, ELMOD2, PAFAH1B1, PLAG1, MARCKS, ULK2, SREK1IP1, UBN1, RGS6, ZNF770, TNPO1, AGPAT3, SDC1, FRS2, UBE2J1,
NEXMIF, OPN5, FAM222B, THRB, PRDM16, CLDN1, SYT1, DSEL, TRPS1, DUSP19, FAM216B, SLC38A1, CNOT6L, TSPAN18, MCTS1, SLC7A11, SCAI, SMC1A, GATAD2B
